# chemical compound accumulation: increased (pantothenate)

Organism: Saccharomyces cerevisiae S288C
Source: Saccharomyces Genome Database phenotype annotations

Genes whose perturbation gives this phenotype (1):
- HMX1 (Hmx1p): null, classical genetics, levulinic acid (100mM), increase in the content of pantothenate, a precursor for Coenzyme-A synthesis, in the null mutant tr PMID:38989024

Parent terms: is a chemical compound accumulation: increased
